Gene list: body wall muscle myosin organization defective WBPhenotype:0001569
Species: Caenorhabditis elegans
Database: WormEnrichr library RNAi Phenotypes WormBase 2018
Set type: genes associated with a phenotype

Genes (154):
act-1, act-2, act-3, act-4, act-5, aman-1, amx-2, asps-1, atg-16.2, B0336.7, bltp-3B, bre-1, C05D9.3, C10E2.2, C27H6.9, C29F5.8, C33D9.13, C43E11.9, C50F2.4, C53B4.3, cdc-6, chp-1, clc-3, col-103, crml-1,
cuc-1, cutc-1, cysl-1, D1007.4, D2030.2, D2030.3, dgk-2, dim-1, ebax-1, efl-2, eftu-2, ehbp-1, elt-6, erm-1, F20D12.7, F20D6.10, F22B5.10, F32B5.7, F32F2.4, F42C5.9, F46F11.1, F47F2.1, F48E3.9, F52A8.1, fat-3,
fbxa-114, fbxl-1, glb-10, glb-18, gst-12, gst-14, gst-40, haf-2, hgo-1, his-1, his-18, his-28, his-37, his-38, his-5, his-50, his-60, his-67, hpo-28, inso-1, inx-15, K05F1.13, K05F1.14, kin-10, lect-2,
lgg-3, lim-9, lmn-1, lron-12, mbd-2, mdh-2, mon-2, mpst-1, mtm-3, mup-4, mus-81, ndus-8, nmy-2, nobh-1, nsf-1, nssp-4, nstp-10, pat-4, pat-6, pcbd-1, pigo-1, pmk-3, pqn-59, prmt-1, pyk-2,
R02F2.7, R119.3, rab-8, rbm-26, rbm-34, repo-1, rgs-5, rha-2, rho-1, ric-7, rmd-2, sca-1, scc-2, sdz-4, sec-24.2, slc-5A12, sma-1, smn-1, sod-1, sur-2, swsn-7, T09A5.5, T10B11.6, T10B11.8, T14A8.2,
T25G3.3, T27E9.2, tbce-1, tnt-3, tomm-7, tpi-1, tre-1, trpp-11, ttll-12, ttr-35, ttr-36, ufbp-1, uig-1, unc-112, unc-15, unc-23, unc-45, unc-89, unc-95, vab-10, vps-11, vps-32.1, W04A8.4, W04C9.4, Y105C5A.1268,
Y111B2A.12, ZC487.1, ztf-17, ztf-8
